ZFP41 (ZFP41 zinc finger protein)
Homo sapiens, ChEA3 tissue library, lung

Content: genes co-expressed with the factor in samples of this tissue

Co-expressed genes (299):
RPTOR, GLI4, NPLOC4, AL589743.1, PPP1R16A, MTA1, HGS, HSF1, EP400, PCNX3, MC1R, RAI1, CPSF1, PLEC, ZFTRAF1, GAPDHS, OPLAH, SNRNP200, FOXK2, FBXL19, POLR1A, BCAN, ZNF205, GGT8P, SCRIB,
TRRAP, FANCC, RECQL4, UBR4, NLE1, LAMA5, SLC4A2, SLC34A3, KLC2, GCN1, NEURL4, MEGF8, SYMPK, SMG5, FBXW8, CEP131, CNOT3, PMM2, RP11-384K6.6, PDPK2P, QSOX2, CAD, PRR12, RP11-496I2.5, NOP9,
TSSK5P, MAN1B1, FSCN2, LA16C-60H5.7, C8orf33, ZNF282, SREBF1, DROSHA, WDR24, DNASE1L2, SNAPC4, ZNF512B, TEX22, PROB1, SIX5, DUXAP9, FOXD3, HUWE1, PRRC2A, ASPDH, FAAP100, TONSL, IER5L, CBX8, E4F1,
AC027612.4, ATXN2L, VARS1, STAG3, EHBP1, LHX4, NUS1P2, SMAD3, RBM12B, SOX12, TRMT61A, FAM186B, ARFGAP1, CTC-281F24.5, FBXO41, RECQL5, KIFC2, KLHDC4, DDX31, PPFIA3, PYCR1, MYO19, POLDIP2, ZNF740, ACACA,
ZNF768, FOXRED2, NBPF1, MNT, NUTM2A, ZNF598, IPO4, ANAPC2, ZSWIM9, OGFOD2, MPRIP, LRSAM1, MTCL1, ANKRD52, CPSF1P1, BEND3P3, BLTP2, CCAR2, ZNF507, ACIN1, BCL9L, MTX1, U2AF2, FTCD, RGP1,
AGRN, PCGF2, SCAF1, RP11-250H24.2, ZNF865, AGGF1P2, MYO18A, CSAG2, CROCCP2, CACNA1H, CAPN15, EDC4, ZNF629, TRAF7, PDCD11, PHKA1, DDX54, TICRR, RP11-145E5.5, ZKSCAN2, GRIN1, CLASRP, LLNLR-304A6.2, PDF, TRMU,
RP11-241F15.10, IGF1R, POLD1, ARHGAP39, CICP16, NELFB, DDX11, CCDC183, DDN, GANAB, SMYD5, SLC26A1, RP11-22B23.1, TELO2, RP13-254B10.1, NSUN2, INF2, BMS1P22, PYCR3, DVL2, URB1, TRIM37, EXOC6B, RP11-403F21.4, CSPG4P11,
TMEM184A, ZC3H18, ENTR1, NOC2L, MED22, ENTPD6, ZNF142, CEP85, MGAT5B, PAK4, TRIM65, FAM91A1, SEC16A, RNF2P1, FBXW10B, ZBTB45P1, FASN, TAF15, SMARCD1, DLG5, L3HYPDH, TOP1MT, PRMT5, DNM1, SAPCD2,
KMT2B, CTD-2104P17.1, RNF123, DHX57, PPP5C, DHX34, RITA1, DUS1L, UBE3C, PLCB3, GRIN2D, SPIN3, RABL6, RP11-392E22.9, RNF40, RCCD1, SACK1H, NOB1, ALX3, RP11-146E13.5, FADD, PRMT2IP, UBE2O, SURF6, CIZ1,
CIC, SPINDOC, BICD1, MRM1, NUP214, FBF1, SLC25A10, DIDO1, NCAPD3, LMTK3, PCDHA8, FBP2, CLUH, SNORC, BOP1, ALYREF, AHNAK2, ZNF609, ZNF696, PRRC2B, LARP1, SLC5A6, FLRT1, MROH1, RCC2,
NDOR1, SAMD4B, DYNC1H1, RHPN1, SLC45A4, ANKRD18A, MRPL12, RNF26, ANKS6, RP11-426K3.1, NOP14, RRP1, RP11-27I1.4, UBAP2L, SNX18P3, RBM19, CLPTM1, FTSJ3, AJM1, SMPD4, AP3D1, HDGF, PCDHA11, FANCG, PHKA2,
CENPO, ASIC3, AHCY, GART, BMS1, SNRPA, HCFC1, LINC01347, REPIN1, TRAP1, PRPF40B, ADGRA3, AGAP1, CHD8, PCDHA3, MICAL3, CBX6, CCDC150P1, CCDC137, TBC1D14, ZNF783, SUPT16H, FANCA, ZNF839
